Organism: Macaca mulatta
Source: Gene Ontology annotations
Aspect: biological process
Evidence codes: IEA electronic annotation

Genes annotated directly (2):
- BMP7 (bone morphogenetic protein 7): involved in, IEA
- BMP4 (bone morphogenetic protein 4): involved in, IEA

GO term: negative regulation of glomerular mesangial cell proliferation
Any process that decreases the frequency, rate or extent of glomerular mesangial cell proliferation.
Identifier: GO:0072125
Parent terms: is a regulation of glomerular mesangial cell proliferation; is a negative regulation of cell proliferation involved in kidney development
Regulates: negatively regulates glomerular mesangial cell proliferation
